Set: phospholipid scrambling (GO:0017121)
Species: Caenorhabditis elegans
Database: WormEnrichr library Coexpression Predicted GO Biological Process 2018
Set type: genes predicted for the term from their co-expression with genes already linked to it

Genes (200):
abt-1, abt-5, acdh-8, acl-13, alg-3, alg-4, anp-1, ant-1.3, ant-1.4, aqp-3, B0207.7, B0218.5, B0524.2, C02G6.2, C03C10.2, C05C12.1, C06A8.6, C08F8.6, C09D4.3, C10G11.8, C14A4.13, C14C10.1, C18H7.4, C25A8.5, C27A7.5,
C27D6.11, C27D8.1, C28A5.6, C28F5.4, C33F10.12, C34B2.3, C35E7.10, C49C8.1, C50F4.10, C55B7.10, C55C3.4, C56A3.8, C56G2.5, cal-2, catp-4, cbs-2, cdc-25.4, clp-3, clp-6, cnnm-4, cnnm-5, cpb-2, cyc-2.2, cyn-2, cysl-4,
D2024.1, D2045.5, dhhc-12, dot-1.3, elo-7, elo-8, F17E9.3, F21F3.2, F22B3.8, F23C8.7, F23C8.8, F25F2.1, F26A1.3, F26A1.4, F26E4.5, F32B4.2, F33D11.7, F35C11.3, F36H12.9, F37A4.5, F38E1.3, F41G3.5, F53C3.1, F56F4.3, F57B9.8,
F59A3.8, F59A6.4, fer-1, fis-1, fog-3, frk-1, gcy-12, gcy-2, glna-3, glo-4, gskl-2, gsp-3, gsp-4, H05L14.1, hecw-1, his-70, K06H7.8, K07A3.3, K09B11.5, K09E4.1, K11C4.1, kin-14, kin-21, kin-24, kin-26,
kin-35, kin-5, kmo-2, M05D6.1, M7.7, marc-1, marc-2, mctp-1, mib-1, mps-3, msp-38, msp-77, nape-2, ncr-2, nkb-2, pck-3, phy-3, R05H5.4, R10D12.10, R11E3.1, R13H9.6, rnh-1.1, rpn-6.2, scrm-5, scrm-6,
scrm-7, scrm-8, snf-10, snf-2, snf-5, snf-7, snf-9, spe-10, spe-12, spe-15, spe-17, spe-19, spe-21, spe-4, spe-41, spe-5, spe-55, spe-6, spe-8, sulp-6, T05A7.6, T05C12.1, T05F1.8, T06C10.3, T09B4.7,
T11F8.4, T15B12.2, T19D12.5, T21G5.1, T25B9.4, T25B9.5, tag-191, tag-314, tag-344, ttbk-2.1, ttbk-2.2, ttbk-8.1, ttbk-8.2, twk-37, uggt-2, W01B6.5, W02B12.12, W03A5.1, W03G9.5, W06F12.3, wht-4, wht-5, wht-6, wht-8, Y106G6D.4,
Y106G6E.1, Y116A8C.24, Y38H8A.4, Y39G8C.2, Y43C5B.2, Y47G6A.13, Y52D5A.2, Y65B4A.9, Y69E1A.3, Y69F12A.1, Y71F9AL.2, Y71G12B.27, Y92H12A.2, ZC581.2, ZC581.7, ZK1251.3, ZK354.2, ZK354.6, ZK507.1, ZK507.3, ZK596.2, ZK622.1, ZK666.8, ZK945.8, ZK970.8
